# Multipotent rpcs, Eye

Organism: Mus musculus
Source: singleCellBase
Tissue: Eye

Markers, PMID 31260032 (3):
- Hes1 (hes family bHLH transcription factor 1)
- Nr2e1 (nuclear receptor subfamily 2, group E, member 1)
- Vsx2 (visual system homeobox 2)

Papers: Identification of Genes With Enriched Expression in Early Developing Mouse Cone Photoreceptors
